Organism: Homo sapiens
Source: ChEA3 tissue library, skin
Content: genes co-expressed with the factor in samples of this tissue

Co-expressed genes (300):
MIXL1, SCYL3, TNFSF13B, GJD2, RBFOX3, LRRC69, C5orf63, TCEANC2, RP11-438E8.2, IGHVII-44-3, YIPF4, DNAJC2, BAZ1B, CCDC91, RP11-570L14.1, RP1-152L7.8, RP11-130L8.3, ANKS1B, RP11-848P1.7, PPM1K, AC243587.1, HMGN2P5, CCPG1, PRPF38AP2, EYA1,
RP11-34P1.2, RGPD3, DIS3L2, RSL24D1P8, HMGB1P10, CKAP2, AC000367.1, FRG1KP, LSMEM2, CNOT4, SIX3, AC006509.7, RPS20P1, AKAP10, PPIAP20, HMGN2P10, NEUROD2, SPATA4, NSUN6, RP11-172F4.2, SCLY, UBE2D3P1, RP1-96H9.5, OR6K1P, PGP,
ANAPC11, MRS2, SGO1, NPM1P40, MARVELD2, LTBR, DARS1, CNNM2, ATP5MGP2, ATAD3C, PTPN2, MICOS10, IFRD2, AC073657.1, MED19, CTB-63M22.1, HMGB1P5, AC068657.2, RP11-419L20.2, HIF3A, RP5-1174J21.1, GUSBP3, NBPF9, LCMT2, HARS1,
RP11-217O12.1, SLC19A3, ZC3HAV1, CD82, LRMDA, RP11-649E7.8, AC005086.2, BMPR1B, PLD6, RPL21P122, EFNA5, PRRT2, RPS6KA6, GTF2IRD2, FGF12, NCAPH2, CH17-60O17.11, IGHVII-44-2D, ZNF3, ODCP, CTD-2014N11.1, AC005822.1, TXNP5, LRRC37A7P, MRNIP,
HS3ST1, CYP2B6, ZBTB2, NSRP1, DNMT3A, HERC2P7, AL592183.1, RPL12P42, ITGAD, SLC43A2, FAM133DP, MAPDA, CACNA1D, SPRYD4, RP11-124L9.1, FAXDC2, TTLL2, PNN, CTD-2521M24.4, KCNJ3, RP11-536P16.2, KIAA1210, RPL26P19, SULT1C4, COX20P2,
RP6-14C6.3, TMEM236, MTCO1P35, RP11-453N3.7, RP11-578F21.13, RP11-168J18.6, RP11-227H15.7, UBE2Q2P2, RP11-174N3.4, CTD-3093M3.1, RPL34P29, RP5-837O21.8, DIS3L, METTL2B, TRAPPC2P8, HAUS7, RP11-192I24.1, CTC-281M20.3, USP9YP23, MTND5P22, RP11-856M7.7, GS1-388B5.6, RP11-32D4.1, AC097463.2, RP11-5C23.4,
HSFY7P, HSFY8P, RP11-111A24.1, RP11-475F14.1, TSPY24P, RP11-148O7.2, LA16C-60G3.5, MRPS18BP1, WI2-2221J1.1, LA16C-2F2.5, IGLVI-42, UBDP1, NENFP3, LLNLF-191E4.2, CRYGGP, RP11-373F14.2, NEXN, RP11-317O24.3, XXBAC-B33L19.10, CYP3A137P, TRDJ1, RP4-562D20.2, TSPY23P, MTND3P20, RP11-598G2.1,
AC007967.2, USP9YP18, RP11-651H2.1, RP11-536C10.22, FXYD6P3, RP3-468B3.4, RP11-483E23.5, GU182353.5, IGHVIII-67-3, IGLV3-31, AC137527.2, AL133475.1, AC098784.1, TSPY14P, RP11-147B8.2, RP1-207H1.2, CH17-223I5.10, ELOCP12, ELOCP6, AC005176.3, RP11-373F14.1, GUSBP5, RP11-677O4.5, IGHVIII-47-1, GNG5P1,
AC005176.1, RP11-1118M6.2, RP11-586K12.7, RP11-726G23.8, KRTAP9-10P, RP4-655C5.7, KB-1582A10.2, IGLVIV-53, IGHVIII-25-1, DNAJC19P2, MRPS16P3, RP11-5K16.3, RP11-413N13.1, RPS28P1, IGHVIII-26-1, IGKV3-34, AC006445.1, SLC25A1P2, RP11-586K12.5, CTD-3216D2.4, RP11-144A16.5, LL22NC03-102D1.16, RAB9AP5, GU182338.2, USP9YP33,
REXO1L9P, RP1-81D8.6, RP11-27G13.5, IGHD2OR15-2A, IGHD2OR15-2B, RP11-429G17.2, KRT18P53, RP11-529J17.5, IGHVIII-67-2, AC010518.2, USP9YP16, ELOCP10, ELOCP34, AL135842.1, RP11-468N14.8, AC010518.3, IGHVII-67-1, TRIM60P10Y, CTD-2057D4.2, AL049872.1, IGHD3OR15-3A, IGHD3OR15-3B, RP11-1437A8.2, NUP210P2, RP11-76H14.5,
RP11-395E19.5, AC008641.1, AC005042.1, AC006499.9, AC008622.1, AC009121.1, AC011380.1, AC012363.1, AC016734.1, AC018902.1, AC022210.1, AC026449.1, AC055866.1, AC063956.1, AC063956.2, AC069499.1, AC073130.2, AC104581.1, AC105009.1, AL138751.1, AL158839.1, AL162426.1, AL356135.1, AP001888.1, CH17-184J24.2,
CH17-184J24.3, CH17-184J24.4, CH17-220P3.1, CH17-220P3.2, CH17-220P3.3, CR759815.1, CR847794.1, CT476828.15, CT476828.7, CT476828.8, GU182339.6, GU182343.5, GU182351.11, GU182354.3, GU182354.5, GU182358.3, IGHD1-1, IGHD1-14, IGHD1-20, IGHD1-26, IGHD1-7, IGHD1OR15-1A, IGHD1OR15-1B, IGHD2-21, IGHD4-11

Transcription factor: KAT7 (lysine acetyltransferase 7)
